Organism: Xenopus laevis
Source: Gene Ontology annotations
Aspect: biological process
Evidence codes: ISS sequence or structural similarity

Genes annotated directly (1):
- tpr.S (translocated promoter region, nuclear basket protein S homeolog): acts upstream of or within, ISS

Further genes annotated to more specific terms (20):
anapc15.L atm.L bub1.L bub1b.L cul3.L cul3.S dusp1.L dusp1.S fbxo5.L fbxo5.S kntc1.L mad1l1.L ndc80.S nsmce2.L plk1.S spdl1.L spdl1.S znf207.S zw10.L zwilch.S

GO term: regulation of mitotic sister chromatid separation
Any process that modulates the frequency, rate or extent of mitotic sister chromatid separation. Mitotic sister chromatid separation is the process in which sister chromatids are physically detached from each other during mitosis.
Identifier: GO:0010965
Parent terms: is a regulation of chromosome separation
Regulates: regulates mitotic sister chromatid separation
Child terms with annotated genes: regulation of mitotic cell cycle spindle assembly checkpoint (5); positive regulation of mitotic sister chromatid separation (4); negative regulation of mitotic sister chromatid separation (13)
